GO term: fatty acid elongation, monounsaturated fatty acid
Species: Dictyostelium discoideum
Database: Gene Ontology annotations
Description: Elongation of a fatty acid chain into which one C-C double bond has been introduced.
Identifier: GO:0034625
Parent terms: is a fatty acid elongation, unsaturated fatty acid
Aspect: biological process
Evidence codes: IBA biological aspect of ancestor; IDA direct assay

Genes annotated directly (1):
- eloA (GNS1/SUR4 family protein): involved in, IDA PMID:18621026; IBA

Genes annotated directly: involved in, IBA (6):
DDB_G0271066, sre1, DDB_G0270312, DDB_G0277569, DDB_G0274669, DDB_G0272012
